complement component C5a binding
Rattus norvegicus, Gene Ontology annotations

Binding to a C5a product of the complement cascade.

Identifier: GO:0001856
Parent terms: is a complement binding
Aspect: molecular function
Evidence codes: IDA direct assay

Genes annotated directly (1):
- C5ar1 (complement C5a receptor 1): enables, IDA PMID:15292245
